Disease: gastric adenocarcinoma
Species: Rattus norvegicus
Database: Alliance of Genome Resources disease annotations
Description: A stomach carcinoma that derives from epithelial cells of glandular origin.
Identifier: DOID:3717
Synonyms: adenocarcinoma of stomach; cancer of stomach, adenocarcinoma; stomach adenocarcinoma
Parent terms: is a adenocarcinoma; is a stomach carcinoma
Child terms with annotated genes: gastric papillary adenocarcinoma (2); gastric diffuse adenocarcinoma (6); gastric cardia adenocarcinoma (2); gastric tubular adenocarcinoma (2)
Evidence codes: IEA electronic annotation

Associated genes (42):
- Abca13 (ATP binding cassette subfamily A member 13): implicated via orthology, IEA based on ABCA13 (Hsa)
- Alx4 (ALX homeobox 4): marker via orthology, IEA based on ALX4 (Hsa)
- Amigo2 (adhesion molecule with Ig like domain 2): marker via orthology, IEA based on AMIGO2 (Hsa)
- Apc (APC regulator of WNT signaling pathway): implicated via orthology, IEA based on APC (Hsa)
- Apoc1 (apolipoprotein C1): marker via orthology, IEA based on APOC1 (Hsa)
- Apoc3 (apolipoprotein C3): marker via orthology, IEA based on APOC3 (Hsa)
- Arid1a (AT-rich interaction domain 1A): marker via orthology, IEA based on ARID1A (Hsa)
- Cat (catalase): marker via orthology, IEA based on CAT (Hsa)
- Cd44 (CD44 molecule): implicated via orthology, IEA based on CD44 (Hsa)
- Cdk12 (cyclin-dependent kinase 12): marker via orthology, IEA based on CDK12 (Hsa)
- Gpx1 (glutathione peroxidase 1): marker via orthology, IEA based on GPX1 (Hsa)
- Gpx4 (glutathione peroxidase 4): marker via orthology, IEA based on GPX4 (Hsa)
- Hnrnpa0 (heterogeneous nuclear ribonucleoprotein A0): marker via orthology, IEA based on HNRNPA0 (Hsa)
- Il1b (interleukin 1 beta): marker via orthology, IEA based on IL1B (Hsa)
- Il6 (interleukin 6): marker via orthology, IEA based on IL6 (Hsa)
- Irf1 (interferon regulatory factor 1): implicated via orthology, IEA based on IRF1 (Hsa)
- Kmt2d (lysine methyltransferase 2D): implicated via orthology, IEA based on KMT2D (Hsa)
- Map2k4 (mitogen activated protein kinase kinase 4): marker via orthology, IEA based on MAP2K4 (Hsa)
- Mapk14 (mitogen activated protein kinase 14): marker via orthology, IEA based on MAPK14 (Hsa)
- Mir20a (microRNA 20a): marker via orthology, IEA based on MIR20A (Hsa)
- Mir31 (microRNA 31): marker via orthology, IEA based on MIR31 (Hsa)
- Plce1 (phospholipase C, epsilon 1): implicated via orthology, IEA based on PLCE1 (Hsa)
- Pmepa1 (prostate transmembrane protein, androgen induced 1): marker via orthology, IEA based on PMEPA1 (Hsa)
- Pole (DNA polymerase epsilon, catalytic subunit): implicated via orthology, IEA based on POL2 (Sce)
- Ptpn13 (protein tyrosine phosphatase, non-receptor type 13): marker via orthology, IEA based on PTPN13 (Hsa)
- Ptpra (protein tyrosine phosphatase, receptor type, A): marker via orthology, IEA based on PTPRA (Hsa)
- Ptprz1 (protein tyrosine phosphatase, receptor type Z1): marker via orthology, IEA based on PTPRZ1 (Hsa)
- Rac1 (Rac family small GTPase 1): marker via orthology, IEA based on RAC1 (Hsa)
- Rnaset2 (ribonuclease T2): marker via orthology, IEA based on RNASET2 (Hsa)
- Rnaset2-ps1 (ribonuclease T2, pseudogene 1): marker via orthology, IEA based on RNASET2 (Hsa)
- Rnf43 (ring finger protein 43): implicated via orthology, IEA based on RNF43 (Hsa)
- RT1-Ba (RT1 class II, locus Ba): implicated via orthology, IEA based on HLA-DQA1 (Hsa)
- Rtel1 (regulator of telomere elongation helicase 1): implicated via orthology, IEA based on RTEL1 (Hsa)
- Slc7a5 (solute carrier family 7 member 5): marker via orthology, IEA based on SLC7A5 (Hsa)
- Stat1 (signal transducer and activator of transcription 1): marker via orthology, IEA based on STAT1 (Hsa)
- Stat4 (signal transducer and activator of transcription 4): marker via orthology, IEA based on STAT1 (Hsa)
- Stat5a (signal transducer and activator of transcription 5A): marker via orthology, IEA based on STAT5A (Hsa)
- Stat5b (signal transducer and activator of transcription 5B): marker via orthology, IEA based on STAT5B (Hsa)
- Stat6 (signal transducer and activator of transcription 6): marker via orthology, IEA based on STAT6 (Hsa)
- Tp53 (tumor protein p53): implicated via orthology, IEA based on TP53 (Hsa)
- Ubr5 (ubiquitin protein ligase E3 component n-recognin 5): implicated via orthology, IEA based on UBR5 (Hsa)
- Xpo1 (exportin 1): marker via orthology, IEA based on XPO1 (Hsa)

Further genes annotated to more specific terms (10):
Alb, Itgb7, Gli1, Itgb2, Xrcc1, Cdh1, Itgb6, Smo, Itgb1, Itgb3
